TEX10 (Homo sapiens): relations recorded in curated interaction databases

TEX10 interacts with ABT1 (BioGRID) [PMID 33961781]; AGO1 (IntAct) [PMID 17932509]; APEX1 (BioGRID) [PMID 34079125]; ASF1A (BioGRID) [PMID 34079125]; AURKAIP1 (IntAct/BioGRID) [PMID 29568061]; AURKB (BioGRID) [PMID 31586073]; BET1 (IntAct/BioGRID) [PMID 29568061]; BRD4 (IntAct/BioGRID) [PMID 22761572, 30554943, 32416067]; C2CD4A (BioGRID) [PMID 33961781]; C3orf49 (BioGRID) [PMID 33961781]; C9orf78 (BioGRID) [PMID 35241646]; CBX1 (IntAct/BioGRID) [PMID 26496610]; CBX6 (BioGRID) [PMID 33961781]; CCNF (BioGRID) [PMID 36114006]; CDC14B (IntAct/BioGRID) [PMID 27880917]; CDC42 (BioGRID) [PMID 31871319]; CDC5L (BioGRID) [PMID 29395067]; CDK7 (IntAct) [PMID 29568061]; CENPA (BioGRID) [PMID 34079125]; CFTR (IntAct) [PMID 36012204]; CHCHD2 (BioGRID) [PMID 33961781]; CIT (BioGRID) [PMID 31586073]; COIL (BioGRID) [PMID 34079125]; COX8A (BioGRID) [PMID 34079125]; CSNK2A2 (IntAct/BioGRID) [PMID 32707033].
TEX10 interacts with CTSB (BioGRID) [PMID 34709727]; CUL4A (BioGRID) [PMID 32235678]; CUL7 (BioGRID) [PMID 24711643]; DDRGK1 (BioGRID) [PMID 32160526, 32807901]; DDX23 (BioGRID) [PMID 34079125]; DHX40 (BioGRID) [PMID 34079125]; DMRTB1 (BioGRID) [PMID 34133714]; DOT1L (BioGRID) [PMID 35850772]; DRG1 (BioGRID) [PMID 35271311]; DUSP5 (IntAct/BioGRID) [PMID 27880917]; ESR1 (IntAct/BioGRID) [PMID 31527615]; ESR2 (IntAct) [PMID 21182203]; FANCD2 (BioGRID) [PMID 31180492]; FBL (IntAct) [PMID 21326211]; FBXO32 (BioGRID) [PMID 33462405]; FBXW7 (BioGRID) [PMID 33658012]; FGFBP1 (BioGRID) [PMID 33961781]; FOXA1 (BioGRID) [PMID 27926873]; FOXQ1 (IntAct/BioGRID) [PMID 25609649]; FSCN1 (BioGRID) [PMID 31298480]; GABARAP (IntAct) [PMID 20562859]; GABARAPL1 (IntAct) [PMID 20562859]; GNL3 (BioGRID) [PMID 26344197]; H1-4 (IntAct/BioGRID) [PMID 28514442, 33961781]; H1-5 (IntAct/BioGRID) [PMID 30021884].
TEX10 interacts with H1-7 (BioGRID) [PMID 33961781]; H2AB1 (BioGRID) [PMID 33961781]; H2AB2 (BioGRID) [PMID 33961781]; H2AB3 (BioGRID) [PMID 33961781]; H2AC11 (BioGRID) [PMID 33961781]; H2AC13 (BioGRID) [PMID 33961781]; H2AC15 (BioGRID) [PMID 33961781]; H2AC16 (BioGRID) [PMID 33961781]; H2AC17 (BioGRID) [PMID 33961781]; H2AC4 (BioGRID) [PMID 33961781]; H2AC8 (BioGRID) [PMID 33961781]; H2BC1 (IntAct/BioGRID) [PMID 26186194, 28514442, 33961781]; H2BC10 (BioGRID) [PMID 33961781, 34079125]; H2BC26 (BioGRID) [PMID 33961781]; H2BC4 (BioGRID) [PMID 33961781, 34079125]; H2BC6 (BioGRID) [PMID 33961781, 34079125]; H2BC7 (BioGRID) [PMID 33961781, 34079125]; H2BC8 (BioGRID) [PMID 33961781, 34079125]; HBP1 (BioGRID) [PMID 29911972]; HDLBP (BioGRID) [PMID 36244648]; HERC2 (BioGRID) [PMID 25476789, 29511261]; HNF4A (BIND) [PMID 14988562]; HNRNPCL2 (BioGRID) [PMID 33961781]; IFI16 (IntAct/BioGRID) [PMID 25665578, 25693804]; ILF3 (BioGRID) [PMID 29395067].
TEX10 interacts with IPO5 (BioGRID) [PMID 33961781]; JUN (IntAct) [PMID 25609649]; KIF28P (IntAct) [PMID 30021884]; KIF2C (IntAct/BioGRID) [PMID 26496610]; KPNA1 (BioGRID) [PMID 33961781]; L1TD1 (IntAct) [PMID 25702638]; LAS1L (BioGRID) [PMID 22190735, 22872859, 22939629, 26344197]; LHX1 (IntAct/BioGRID) [PMID 35140242]; LMBR1L (BioGRID) [PMID 31073040]; LRRK2 (IntAct) [PMID 31046837]; MACROH2A2 (IntAct/BioGRID) [PMID 28514442, 33961781]; MAGEB2 (BioGRID) [PMID 33961781]; MAPKAPK5 (BioGRID) [PMID 36736316]; MAPRE1 (BioGRID) [PMID 35271311]; MDN1 (BioGRID) [PMID 22939629]; MECP2 (IntAct/BioGRID) [PMID 28514442, 33961781]; MEN1 (BioGRID) [PMID 35850772]; MNDA (IntAct/BioGRID) [PMID 25665578]; MYC (BioGRID) [PMID 29467282, 30415952, 35013218, 36424410]; MYCN (BioGRID) [PMID 35013218]; NEIL1 (BioGRID) [PMID 33961781]; NEUROG3 (IntAct/BioGRID) [PMID 28514442, 33961781]; NIFK (BioGRID) [PMID 34079125]; NOL9 (IntAct/BioGRID) [PMID 26344197, 28514442, 33961781]; NOP56 (BioGRID) [PMID 34079125].
TEX10 interacts with NPM1 (IntAct/BioGRID) [PMID 26186194, 26496610, 28514442, 33961781, 35271311]; NPM3 (IntAct/BioGRID) [PMID 24981860, 33961781]; NTRK1 (BioGRID) [PMID 25921289]; NUP43 (BioGRID) [PMID 37689310]; OBSL1 (BioGRID) [PMID 24711643]; P4HA1 (BioGRID) [PMID 33961781]; PARP1 (BioGRID) [PMID 34079125]; PCED1A (BioGRID) [PMID 33961781]; PDGFB (IntAct/BioGRID) [PMID 28514442, 33961781]; PELP1 (IntAct/BioGRID) [PMID 21326211, 22190735, 22872859, 24981860, 26344197, 33961781 and 1 more]; PHB2 (BioGRID) [PMID 30021884]; PHF19 (IntAct/BioGRID) [PMID 28514442, 33961781]; PKP1 (BioGRID) [PMID 33961781]; PLEKHA4 (BioGRID) [PMID 31091453]; POLR1E (BioGRID) [PMID 34079125]; POLR1G (BioGRID) [PMID 34079125]; PRDM16 (BioGRID) [PMID 32296183]; PRKN (BioGRID) [PMID 35509820]; PTPN12 (BIND/IntAct/BioGRID/HPRD) [PMID 15231748]; PYHIN1 (IntAct/BioGRID) [PMID 25665578, 28077445]; RACK1 (BioGRID) [PMID 35271311]; RAF1 (BioGRID) [PMID 36244648]; RARA (BioGRID) [PMID 26186194, 26496610, 28514442, 33961781, 35271311]; RASGEF1A (BioGRID) [PMID 33961781]; RBM4 (IntAct/BioGRID) [PMID 28514442, 33961781].
TEX10 interacts with RBM42 (BioGRID) [PMID 35271311]; RBM8A (BioGRID) [PMID 35271311]; RHOF (BioGRID) [PMID 31871319]; RNF2 (BioGRID) [PMID 24457600]; RNF4 (BioGRID) [PMID 29180619]; RPA1 (BioGRID) [PMID 24332808]; RPA2 (BioGRID) [PMID 24332808]; RPA3 (BioGRID) [PMID 24332808]; RPL10 (IntAct/BioGRID) [PMID 26496610, 33961781]; RPL13 (IntAct/BioGRID) [PMID 26186194, 28514442, 33961781]; RPL15 (BioGRID) [PMID 33961781]; RPL18A (BioGRID) [PMID 33961781]; RPL3 (BioGRID) [PMID 33961781]; RPL31 (BioGRID) [PMID 34079125]; RPL36 (BioGRID) [PMID 33961781]; RPL4 (BioGRID) [PMID 33961781]; RPLP0 (BioGRID) [PMID 33961781]; RPS2 (IntAct/BioGRID) [PMID 26186194, 28514442, 33961781]; RPS24 (BioGRID) [PMID 33961781, 34079125]; RPS6 (IntAct/BioGRID) [PMID 29568061, 33961781, 34079125]; RRP1B (IntAct) [PMID 20926688]; RSBN1 (IntAct/BioGRID) [PMID 28514442, 33961781]; SENP3 (IntAct/BioGRID) [PMID 21326211, 22872859, 26344197, 33961781]; SERBP1 (BioGRID) [PMID 28695742]; SIRT6 (BioGRID) [PMID 34244565].
TEX10 interacts with SIRT7 (BioGRID) [PMID 22586326]; SLX4 (IntAct/BioGRID) [PMID 19596235, 37071664]; SNCA (BioGRID) [PMID 36634849]; SNRNP40 (BioGRID) [PMID 37689310]; SNRNP70 (BioGRID) [PMID 29802200]; SOX2 (IntAct/BioGRID) [PMID 23667531]; SP7 (IntAct/BioGRID) [PMID 35140242]; SRP14 (BioGRID) [PMID 33961781]; SRP19 (BioGRID) [PMID 35271311]; SRP72 (BioGRID) [PMID 35271311]; SUMO2 (BioGRID) [PMID 19394292]; TIPARP (BioGRID) [PMID 35439318]; TNFRSF13B (IntAct/BioGRID) [PMID 28514442, 33961781]; TNFRSF1B (BioGRID) [PMID 33961781]; TP53BP1 (IntAct/BioGRID) [PMID 29656893]; TRIM67 (BioGRID) [PMID 36215168]; U2AF2 (IntAct) [PMID 21326211]; UBR5 (BioGRID) [PMID 31365120]; UFL1 (BioGRID) [PMID 32807901]; USP42 (IntAct/BioGRID) [PMID 19615732]; WDR18 (IntAct/BioGRID) [PMID 21326211, 26186194, 26344197, 28514442, 33961781]; WDR5 (IntAct) [PMID 15960975]; WDR55 (BioGRID) [PMID 24981860]; XRCC6 (BioGRID) [PMID 30585729]; XRN2 (BioGRID) [PMID 29395067].
TEX10 interacts with ZBTB2 (BioGRID) [PMID 33301849]; ZBTB48 (IntAct/BioGRID) [PMID 28514442, 33961781]; ZC3H18 (BioGRID) [PMID 29298432]; ZNF330 (BioGRID) [PMID 34079125]; ZNF467 (BioGRID) [PMID 33961781]; ZNF668 (BioGRID) [PMID 33961781].
TEX10 is in a complex with ASH2L (CORUM) [PMID 15960975]; C17orf49 (CORUM) [PMID 15960975]; CHD8 (CORUM) [PMID 15960975]; E2F6 (CORUM) [PMID 15960975]; HCFC1 (CORUM) [PMID 15960975]; HSPA4 (CORUM) [PMID 15960975]; INO80C (CORUM) [PMID 15960975]; KANSL1 (CORUM) [PMID 15960975]; KAT8 (CORUM) [PMID 15960975]; KMT2A (CORUM) [PMID 15960975]; LAS1L (IntAct/CORUM) [PMID 14681455, 15960975, 22190735, 22872859, 35355014, 36351913]; MCRS1 (CORUM) [PMID 15960975]; MDN1 (IntAct) [PMID 14681455, 22872859, 35355014, 36351913]; MGAM (CORUM) [PMID 15960975]; NOL9 (IntAct/CORUM) [PMID 14681455, 22190735, 22872859, 35355014, 36351913]; PELP1 (IntAct/CORUM) [PMID 14681455, 15960975, 21326211, 22190735, 22872859, 35355014 and 1 more]; PHF20 (CORUM) [PMID 15960975]; PRPF31 (CORUM) [PMID 15960975]; RBBP5 (CORUM) [PMID 15960975]; RNF2 (CORUM) [PMID 15960975]; RUVBL1 (CORUM) [PMID 15960975]; SENP3 (IntAct/CORUM) [PMID 14681455, 15960975, 22190735, 22872859, 35355014, 36351913]; TAF1 (CORUM) [PMID 15960975]; TAF4 (CORUM) [PMID 15960975]; TAF6 (CORUM) [PMID 15960975].
TEX10 is in a complex with TAF7 (CORUM) [PMID 15960975]; TAF9 (CORUM) [PMID 15960975]; WDR18 (IntAct/CORUM) [PMID 14681455, 21326211, 22190735, 22872859, 35355014, 36351913]; WDR5 (CORUM) [PMID 15960975].